Organism: Homo sapiens
Source: Enrichr library Rummagene signatures
Set type: gene sets mined from supplementary tables of open-access papers
Resource: https://rummagene.com/

Labelled up (741):
N4BP2L1, TRIM9, PLCB4, ZFHX4, CD274, DLC1, USP38, RBAK, LRIG1, PRICKLE2, MLC1, CDC14A, DPH3, CRYAB, TDRD3, MAGI1, RASL10A, NACC2, BCL9L, COL6A5, NR6A1, SEMA7A, IGFN1, ABHD4, CELF2,
SYT7, STIM2, HSPA1L, ARID4A, ATXN1, ATOSB, RABL2A, VCPKMT, MISFA, ITK, ME3, NT5E, PPM1L, NHLH1, TGFA, ZBTB40, MXD1, GALNT7, FKBP5, ENPP2, NGFR, PLPP3, CPD, MFAP3L, CAB39L,
AKR1B15, ITIH6, MTF2, SLC17A5, RLF, GABRR2, MINAR1, ARHGAP42, MAGEA9B, RICTOR, NUAK2, ZNF419, LIPH, EIF4E2, LBH, SLC16A6, CTH, REST, DLX1, DOK1, TARS3, GPR63, AMOT, KDM6A, ABL2,
TAFA3, LTF, CEMIP2, ATOSA, MACROD2, HSD17B3, EGR2, NRP1, MAGEA6, FLACC1, MAPK6, PPP2R1B, PRKG1, EVI2B, FLVCR2, TRAM2, RAB31, TRAF1, ZDHHC2, DOCK2, EPC2, SEC24D, SPOCK3, HKDC1, SPRING1,
SERTAD2, DNAI1, ZCCHC14, PDE3B, THEM4, PRH2, ZNF462, SPTBN5, AKR1B10, SLC9A6, PITPNM3, CCSER2, KCNQ4, ZNF605, MTUS1, MCTS2, TEX14, SLC20A1, DCAF5, LOXL3, BCL2, EID3, RNF150, SORCS3, RAB30,
OGA, INHBE, RAPGEF2, PLEKHA4, CAPRIN2, FREM2, UNC5C, TRIM36, TFEB, CTNNAL1, AMOTL2, LYG1, CTNNA2, PHACTR2, RTL9, BCL6, AR, COL4A2, ESR1, S100B, GXYLT1, PMP2, ENC1, MRGPRX2, PGM2L1,
MAGEA10, HEY2, FAT2, FGF1, FCER1G, LRRTM1, SIPA1L2, KEL, MPZ, PLAUR, FBXW10, COL6A3, ZNF880, SUCO, PWWP3B, DCAF4L2, TMED5, ABAT, CDH19, PLOD1, TIMP2, PLCL1, SPINK1, MAP3K9, FST,
PRB2, HMOX1, KCNC3, HOXA1, LAMA4, GSG1, HSD3B1, ABCA1, ARID5B, UNC80, DNM3, DNAI3, COL11A1, GRIK2, CCN1, KAZALD1, CBLB, TIPARP, SPEN, APC, NCKAP5, SNX16, SNURF, EML6, PRTG,
TMEM212, ENPP5, NFAT5, PRR5L, MAGEA11, RASL11B, ADAMTSL3, PHLDB1, POLN, CLSTN2, TMEM86A, ZSCAN30, RABL2B, MGAT4B, S100A16, NABP1, GRIN2B, NKAIN4, RUBCNL, SNAI1, BRAF, SLC26A4, GABARAPL1, TMEM232, CFAP53,
ZNF654, ADAM19, NCEH1, NID1, CCDC149, DNAJB4, ATP13A3, IGF2BP3, CYSLTR1, MAB21L3, CSRNP1, ATF3, AKT3, MXD4, ZCCHC18, GABRR1, KLHL41, SPINK5, ZDHHC20, ZNF148, CDKN2A, ANKRD1, UPF2, FAM13B, SHROOM4,
ITGB3, GPAT3, ADAM17, AQP1, ITGA4, SPOCD1, ARHGAP21, ANKRD11, ZNF189, LRP2BP, C3AR1, MYORG, ECE1, RNF38, BBOF1, LGALS12, SNAP23, DOCK4, IPPK, DLX5, ITPR1, USP6NL, TBX3, CSAD, DDR2,
KLHL28, PCDH1, GBF1, AVIL, MBTD1, ABCB5, ARID4B, GAL3ST4, TOM1L2, ADAM12, CENPP, CCN3, B3GALT1, GCNT3, GAN, BTBD19, KLRG1, TMEM255A, GRB14, BACH1, SENP2, PSD3, USP49, FBXW10B, CPB2,
PCLO, STRA6, MAGEA8, FMN2, FGF7, TRPM3, ELF3, F3, KCNK3, C1S, TENM3, SYT14, PIK3R1, BICDL1, CHRNA1, DRP2, GALNT1, CNTF, RBBP8NL, PILRB, SOS1, IL1RAP, TENT5C, VMAC, LYZ,
SYNE1, LIMA1, RALYL, FNDC3A, OGT, MAP3K14, ICAM1, NOL4L, LZTFL1, BFSP1, PRKAB2, NAA60, CDKN2B, ZNF275, PLEKHM1, DPH3P1, SALL1, SLCO2B1, TLE4, CREBRF, GALNT3, DCAF4L1, KIF6, ULBP1, G6PC2,
MRPL53, LIMK1, LRGUK, PER1, RGS1, DYDC2, SERPINE1, SERPINB8, RANBP2, RIC1, CAMK2A, MMP8, STX4, ITGA5, PRRG4, NCAM2, KDM6B, SLC38A2, FIGN, NES, DAAM1, UBN2, NLRP3, HSPA4L, POLR3G,
SCARB2, ACTN2, AMPD3, ACOT12, HOXD1, FNDC3B, PNRC2, MRPS6, TOX2, APBB1, CCN2, EPHB3, CYP2E1, CEP295NL, XDH, KRAS, CATSPER2, CD14, GNPTAB, ATXN1L, GPR84, DNAH9, TEKT5, RELN, CCDC146,
EEA1, SYNJ1, RASGRP3, MICA, PLCH1, MYOM1, ATP8A1, TGFBI, BBS5, TULP3, SESN2, CHD2, SLC4A4, BOD1L1, CPEB2, FBXW7, DUSP16, SLC5A9, GCNT2, PRB4, PTPN4, KLHL32, PKD2L2, ARHGAP30, CDK6,
GRM1, TNFSF4, MMP15, ATP6V0D2, CEP19, DNAJC6, GPR158, NECTIN3, CDKL5, ONECUT2, FAM222B, SLC23A3, DDIT3, ZEB2, BAAT, FLRT3, TNRC6A, AAK1, CUBN, SNRPN, CHD7, AFF2, EVI5, SMPD1, YOD1,
OSBPL8, ARHGAP20, GADD45B, ITGB8, MAGEA3, FAM78B, LCOR, GARIN1A, SLC18B1, MAF, NSD3, SOX8, ZFAND2A, PRH1, SP140, SYT11, MAGEA9, CCDC141, POU2F2, PLAG1, ZNFX1, FNIP1, HSD3B2, IL24, COL4A1,
KCNJ13, ANO2, ACSL4, FTCD, TEC, SMURF2, LAMA2, DCBLD2, PLA2G15, SLC12A8, TRIM16, TUBB1, ADAM23, STK40, MRGPRX3, HMGA2, FAM3C, AKAP13, GPR39, GLB1L3, ICE1, PTPN13, AP5Z1, RASGRF1, CORT,
SCGB3A2, KIAA0232, NOTCH2, SLC12A7, COLQ, ATP13A4, B4GALT5, LMOD3, HEG1, ALPK3, COL25A1, MEX3C, CCDC186, COL5A2, PHACTR4, RALGPS2, KCNAB1, KDM3A, ZCCHC12, CASP3, ENPP1, CMYA5, HSPH1, GREB1L, HBE1,
BCAT1, MAP7D2, PAPPA2, PCSK5, ARFGEF3, CCDC62, WIPF2, ELOVL4, OSBP2, SIK3, SOX5, LUZP1, EFCAB3, COL1A2, BTG2, PCSK6, RSPH4A, YPEL2, PLK3, ENTHD1, SULF1, B3GALT5, PITPNM2, RASAL2, MED13L,
ARHGAP32, HYCC2, GULP1, CHAC1, ZNF878, CDKN2AIP, HHLA1, CEP85L, SPARC, DNAH6, FNIP2, RASEF, PTBP2, RARRES2, CFAP161, ULBP2, PLEKHA7, SKIL, SLAMF7, CTSG, SPACA3, TRMT9B, TSPYL2, DCAF4, SEMA3A,
COX7C, GALNT16, ANKH, USH2A, SEL1L3, SULT1B1, COL15A1, ULBP3, GALNT10, MCFD2, RC3H1, LRATD1, WASF1, GPATCH2, FABP3, CASQ2, NEK10, GID4, DENND2D, TBXAS1, MUC19, DAPK2, RHOBTB3, VAMP7, BTAF1,
IGF2BP1, SH3RF1, GRK5, FAM167A, CFAP54, CCDC70, ATP6V1E2, THBS1, RAB15, CCL20, DYRK2, GABARAPL3, EPHB1, PRB1, ERRFI1, CHRNA6, GOLGB1, CCDC93, SEMA6D, DICER1, SAXO2, ZNF773, BRPF3, MGLL, ZNF804A,
ZFHX3, TGFBR3, TXK, ZNF644, KMT2C, SYT6, ZNF335, MRGPRX4, LRIG3, ARHGAP28, SMIM31, DGKI, NCOA1, CFP, DNAJB9, WWTR1, CDRT4, PLXND1, TRNP1, ZNF841, SLMAP, BAZ2B, KATNAL2, NRIP1, PCDH17,
SELPLG, ZNF836, TNIK, ZHX1, KCNH8, SULT1C2, TFAP2E, PRB3, GADL1, SEL1L, NPL, ZNF790, ROPN1L, MEGF10, DLG4, PTPRZ1, RASA2, ZBTB37, GPR35, MICB, FREM1, GABPB2, MAGEA4, FBXL13, PHEX,
COL22A1, TEX50, ARRDC3, EEIG1, TRIM16L, CD5L, SACS, NIPAL1, PPP1R9A, SPTY2D1, CDH2, LNP1, MTMR9, DLGAP1, GLCCI1, MBL2, DIO2, COL7A1, CYP1A1, FYB1, IL7R, SP140L, SLITRK2, G3BP2, UNC5CL,
ZNF267, SGPP2, SORT1, KBTBD8, MAP1A, HIVEP3, SELENON, SPATA2, DNHD1, COL11A2, B3GAT1, SLC2A10, KALRN, CFAP43, CCNT2, SLC25A44, DLX2, SESN3, PEAK1, COL12A1, PDZD8, SETBP1, TET3, TRIM38, ABCA4,
ANKRD50, HECTD2, BMX, ADAM32, SAMTOR, SLC6A13, MGAM2, KITLG, TXNL4B, ETV3, ACE2, AMZ1, GZF1, NFKBIB, STK35, KLF7

Gene set: PMC6563616-41388 2018 640 MOESM12 ESM.xlsx-Up-regulated genes-Ensembl Gene Id
Study: PMC6563616
